Relations of Homo sapiens KIR2DS4 in curated interaction databases, through Pathway Commons

KIR2DS4 interacts with HLA-A (IntAct) [PMID 19858347, 24018270]; HLA-B (IntAct) [PMID 19858347]; HLA-C (IntAct/HPRD) [PMID 9521070, 19858347]; HLA-F (IntAct) [PMID 24018270, 27649529].